2-Fluoroadenosine
Homo sapiens, DSigDB

Evidence: ChEMBL activity

Targets (1):
- NFE2L2 (NFE2 like bZIP transcription factor 2): Potency 920.0 nM
